# Human papillomavirus type 50 regulatory protein E2 (gene: E2)

Organism: Homo sapiens
Source: Enrichr library Virus-Host PPI P-HIPSTer 2020
Set type: human proteins that interact, or are predicted to interact, with a virus or viral protein
Resource: http://phipster.org/

Genes (39):
BAG3, U2AF2, YWHAB, CD8A, YLPM1, ARHGEF11, ITGA4, SYVN1, ELAVL1, FMNL1, YWHAG, STAT3, YWHAQ, DAAM1, SRPK2, STAT1, LRRK2, PFAS, EZR, SRC, BRCA1, VARS1, GRB2, YWHAZ, EVL,
SFN, YWHAE, ARHGEF4, DIAPH1, FASLG, YWHAH, HSP90AA1, WASF1, ENAH, PDE4D, BRDT, BRD4, ATM, UBC
